# Regulatory T(Treg) cell, Large Intestine, Colorectal Cancer

Organism: Mus musculus
Source: CellMarker 2.0
Tissue: Large Intestine
Condition: Colorectal Cancer

Marker genes (10):
- Cd4 (CD4 antigen): review (PMID 35358681)
- Ctla4 (cytotoxic T-lymphocyte-associated protein 4): review (PMID 35358681)
- Entpd1 (ectonucleoside triphosphate diphosphohydrolase 1): review (PMID 35358681)
- Foxp3 (forkhead box P3): review (PMID 35358681)
- Gpa33 (glycoprotein A33 transmembrane): review (PMID 35358681)
- Il2ra (interleukin 2 receptor, alpha chain): reported as CD25; review (PMID 35358681)
- Lag3 (lymphocyte-activation gene 3): reported as LAG-3; review (PMID 35358681)
- Nrp1 (neuropilin 1): review (PMID 35358681)
- Nt5e (5' nucleotidase, ecto): reported as CD73; review (PMID 35358681)
- Tnfrsf18 (tumor necrosis factor receptor superfamily, member 18): review (PMID 35358681)

Cell Ontology: CL:0000815
Papers: Targeting T regulatory cells: Their role in colorectal carcinoma progression and current clinical trials. Pharmacological research 2022 (PMID 35358681)
